Dynorphin A porcine
Homo sapiens, DSigDB

Evidence: text mining of abstracts

Genes named with it (28):
- AURKB (aurora kinase B): PMID 20189644, 21315692, 20359526, 22923332, 22923332
- BDNF-AS (BDNF antisense RNA): PMID 19900417, 23333681, 21269288, 22464799, 24769103
- CALCA (calcitonin related polypeptide alpha): PMID 22540203, 20727341, 20963557, 23015356, 20359526
- CBX8 (chromobox 8): PMID 19837164, 19837164, 21805239, 21805239, 21047684, 21047684
- CCK (cholecystokinin): PMID 21334366, 21805239, 23959730, 21047684, 24625277, 20589909
- GAD2 (glutamate decarboxylase 2): PMID 21291318, 21291318, 24122731, 20736052, 20589909
- KISS1 (KiSS-1 metastasis suppressor): PMID 23150555, 20646176, 24356581, 24735328, 22903610, 23872331
- KISS1R (KISS1 receptor): PMID 23550001, 23550013, 23028524, 23959940, 20519367, 22903614
- KNG1 (kininogen 1): PMID 20531238, 24164478, 20300529, 24742335, 23324378
- LEP (leptin): PMID 19631614, 23550014, 22135615, 23605441, 23962214, 20727862
- MAPK3 (mitogen-activated protein kinase 3): PMID 22207192, 19917879, 22708686, 20401607, 20359526, 20359526
- MTG1 (mitochondrial ribosome associated GTPase 1): PMID 23611261, 24454571, 22708686, 21247980, 24451133
- NONO (non-POU domain containing octamer binding): PMID 21454297, 21384155, 19723027, 22626650, 24951857, 24706819
- NPY (neuropeptide Y): PMID 21958458, 21744309, 20025627, 23318874, 21340067, 22508514
- OPRK1 (opioid receptor kappa 1): PMID 21531393, 24184385, 23016689, 23152558, 23152558, 22709632
- OPRM1 (opioid receptor mu 1): PMID 23000149, 23000149, 24451133, 24035914, 24035914
- PDYN (prodynorphin): PMID 20068450, 24587148, 24184385, 22210245, 24816773, 22764240
- PENK (proenkephalin): PMID 22210245, 21955155, 22575795, 20463905, 22387539, 21805239
- PGR (progesterone receptor): PMID 21693677, 21693677, 21849544, 19880810, 19880810
- PNOC (prepronociceptin): PMID 21477860, 22101113, 21507157, 19631614, 20463905, 20463905
- POMC (proopiomelanocortin): PMID 23651691, 21955155, 19900417, 23836029, 23333681, 22994904
- PPT1 (palmitoyl-protein thioesterase 1): PMID 19825396, 24735328, 20727341, 21747759, 24164478, 21737418
- SNORD50A (small nucleolar RNA, C/D box 50A): PMID 23689673, 22279233, 22487769, 23787819, 23731692, 20163878
- SST (somatostatin): PMID 24210141, 24122731, 21340067, 20736052, 20589909, 24251562
- TAC3 (tachykinin precursor 3): PMID 23150555, 20646176, 24356581, 24735328, 22903610, 23872331
- TACR2 (tachykinin receptor 2): PMID 22986162, 21840158, 21840158, 20009962, 22428025, 24451133
- TACR3 (tachykinin receptor 3): PMID 20456599, 20456599, 23744642, 23550013, 21914775, 22109887
- TRH (thyrotropin releasing hormone): PMID 20736052, 22641014, 24625277, 20589909, 24251562
